# autosomal recessive nonsyndromic deafness 68

Organism: Xenopus tropicalis
Source: Alliance of Genome Resources disease annotations
Evidence codes: IEA electronic annotation

An autosomal recessive nonsyndromic deafness that has material basis in mutation in the S1PR2 gene on chromosome 19p13.

Associated genes (1):
- s1pr2 (sphingosine-1-phosphate receptor 2): implicated via orthology, IEA based on S1PR2 (Hsa), S1pr2 (Mmu)

Identifier: DOID:0110519
Synonyms: autosomal recessive deafness 68; AUTOSOMAL RECESSIVE NONSYNDROMIC HEARING LOSS 68; DFNB68; S1PR2-RELATED CONDITION
Parent terms: is a autosomal recessive nonsyndromic deafness
